411 min post first-cleavage Ce
Caenorhabditis elegans, WormBase development annotations

The time period encompassing the 411st minute post first cleavage at 20 Centigrade with respect to Sulston's lineage tree.

Identifier: WBls:0000522
Parent terms: is a occurrent; is a C. elegans life stage occurring during comma embryo; part of comma embryo Ce

Genes expressed at this stage: WBPaper00040986 (56):
- tps-2 (Alpha,alpha-trehalose-phosphate synthase;Trehalose-6-phosphate phosphatase C-terminal domain-containing protein)
- zip-8 (bZIP transcription factor 8)
- egl-5 (Homeobox protein egl-5)
- pal-1 (Homeobox protein pal-1)
- nhr-68 (NR LBD domain-containing protein;Nuclear hormone receptor family member nhr-68)
- fkh-4 (Forkhead box protein fkh-4)
- nfyb-1 (Nuclear transcription factor Y subunit nfyb-1)
- rad-54.L2 (Helicase ARIP4;Helicase ATP-binding domain-containing protein)
- ceh-43 (Homeobox domain-containing protein;Homeobox protein ceh-43)
- rbm-26 (C3H1-type domain-containing protein;RRM domain-containing protein)
- lin-39 (Homeobox protein lin-39)
- dsl-1 (Delta-like protein dsl-1)
- ges-1 (Gut esterase 1)
- mnm-2 (Zinc finger protein mnm-2)
- egl-27 (Egg-laying defective protein 27;GATA-type domain-containing protein)
- die-1 (C2H2-type domain-containing protein)
- nhr-171 (Nuclear receptor domain-containing protein)
- nhr-25 (Nuclear hormone receptor family member nhr-25)
- pha-4 (Defective pharyngeal development protein 4)
- nhr-49 (NR LBD domain-containing protein;Nuclear hormone receptor family member nhr-49)
- R144.3 (C2H2-type domain-containing protein)
- ama-1 (DNA-directed RNA polymerase II subunit RPB1)
- madf-10 (MADF domain-containing protein)
- swsn-7 (ARID domain-containing protein;SWI/SNF chromatin remodeling complex subunit swsn-7)
- attf-4 (AT hook-containing protein attf-4)
- ceh-16 (Homeobox protein engrailed-like ceh-16)
- lin-26 (Transcription factor lin-26)
- elt-1 (GATA-type domain-containing protein;Transcription factor elt-1)
- sdz-28 (BTB domain-containing protein)
- gadr-1 (pseudo)
- cdc-5L (Cell division cycle 5-like protein)
- pgp-3 (Multidrug resistance protein pgp-3)
- cnd-1 (Neurogenic differentiation factor 1)
- sup-37 (C2H2-type domain-containing protein)
- C50F7.5 (Basic proline-rich protein)
- nhr-69 (Nuclear hormone receptor family member nhr-69)
- C25D7.10 (TPT domain-containing protein)
- ceh-6 (Homeobox protein ceh-6)
- elt-6 (Transcription factor elt-6)
- ceh-41 (Homeobox domain-containing protein)
- unc-130 (Forkhead box protein unc-130)
- cep-1 (Transcription factor cep-1)
- tbx-8 (T-box transcription factor tbx-8)
- lsy-27 (Zinc finger protein lsy-27)
- ttx-3 (LIM/homeobox protein ttx-3)
- dhhc-10 (Palmitoyltransferase)
- saeg-2 (Suppressor of activated egl-4 protein 2)
- nhr-23 (Nuclear hormone receptor family member nhr-23)
- ceh-21 (Homeobox protein ceh-21)
- alr-1 (Homeobox ARX homolog alr-1)
- eor-1 (C2H2-type domain-containing protein;Zinc finger protein)
- mab-5 (Homeobox protein mab-5)
- myrf-2 (Myelin regulatory factor homolog 2, N-terminal)
- F21D5.9 (C2H2-type domain-containing protein)
- glp-1 (glp-1/Notch intracellular domain)
- moe-3 (CCCH-type zinc finger protein moe-3)
